GO term: peptidoglycan turnover
Species: Dictyostelium discoideum
Database: Gene Ontology annotations
Description: The continual breakdown and regeneration of peptidoglycan required to maintain the bacterial cell wall. Peptidoglycans consist of long glycan strands of alternating residues of beta-(1,4) linked N-acetylglucosamine and N-acetylmuramic acid, cross-linked by short peptides.
Identifier: GO:0009254
Synonyms: murein turnover
Parent terms: is a peptidoglycan metabolic process
Aspect: biological process
Evidence codes: IEA electronic annotation

Genes annotated directly (1):
- DDB_G0285145 (hypothetical protein): involved in, IEA
